Organism: Homo sapiens
Source: Human Phenotype Ontology gene annotations

Genes with this phenotype in their diseases (14):
- CACNA1H (calcium voltage-gated channel subunit alpha1 H): Childhood absence epilepsy (ORPHA:64280, occasional)
- DHDDS (dehydrodolichyl diphosphate synthase subunit): developmental delay and seizures with or without movement abnormalities (OMIM:617836, 2/8)
- GABRA1 (gamma-aminobutyric acid type A receptor subunit alpha1): Childhood absence epilepsy (ORPHA:64280, occasional)
- GABRB3 (gamma-aminobutyric acid type A receptor subunit beta3): Childhood absence epilepsy (ORPHA:64280, occasional)
- GABRG2 (gamma-aminobutyric acid type A receptor subunit gamma2): Childhood absence epilepsy (ORPHA:64280, occasional)
- GRIN2A (glutamate ionotropic receptor NMDA type subunit 2A): Developmental and epileptic encephalopathy with spike-wave activation in sleep (ORPHA:725, occasional)
- JRK (Jrk helix-turn-helix protein): Childhood absence epilepsy (ORPHA:64280, occasional)
- KCNMA1 (potassium calcium-activated channel subfamily M alpha 1): Idiopathic Generalized Epilepsy 16 (OMIM:618596, 1/2)
- MSL2 (MSL complex subunit 2): Karayol-Borroto-Haghshenas neurodevelopmental syndrome (OMIM:620985, 1/1)
- NADK2 (NAD kinase 2, mitochondrial): progressive encephalopathy with leukodystrophy due to DECR deficiency (OMIM:616034, 1/1)
- SCN1A (sodium voltage-gated channel alpha subunit 1): developmental and epileptic encephalopathy 6B (OMIM:619317, 1/9)
- SETD1B (SET domain containing 1B, histone lysine methyltransferase): intellectual developmental disorder with seizures and language delay (OMIM:619000, 1/2)
- SYNGAP1 (synaptic Ras GTPase activating protein 1): intellectual developmental disorder, autosomal dominant 5 (OMIM:612621, 1/3); SYNGAP1-related developmental and epileptic encephalopathy (ORPHA:544254, occasional)
- UGGT1 (UDP-glucose glycoprotein glucosyltransferase 1): Congenital disorder of glycosylation, type IICC (OMIM:621381, 1/1)

Phenotype: Myoclonic absence seizure
Myoclonic absence seizure is a type of generalized non-motor (absence) seizure characterized by an interruption of ongoing activities, a blank stare and rhythmic three-per-second myoclonic movements, causing ratcheting abduction of the upper limbs leading to progressive arm elevation, and associated with 3 Hz generalized spike-wave discharges on the electroencephalogram. Duration is typically 10-60 s. Whilst impairment of consciousness may not be obvious the ILAE classified this seizure as a generalized non-motor seizure in 2017.
Identifier: HP:0011150
Synonyms: Myoclonic absence; Myoclonic absences
Parent terms: is a Generalized non-motor (absence) seizure
